GO term: fructose 1,6-bisphosphate metabolic process
Species: Homo sapiens
Database: Gene Ontology annotations
Description: The chemical reactions and pathways involving fructose 1,6-bisphosphate, also known as FBP. The D enantiomer is a metabolic intermediate in glycolysis and gluconeogenesis.
Identifier: GO:0030388
Synonyms: fructose 1,6-bisphosphate metabolism
Parent terms: is a organophosphate metabolic process; is a carbohydrate derivative metabolic process
Aspect: biological process
Evidence codes: IBA biological aspect of ancestor; IDA direct assay; IEA electronic annotation

Genes annotated directly (6):
- ALDOA (aldolase, fructose-bisphosphate A): involved in, IDA PMID:14766013; IDA PMID:9244396; IBA; IEA
- ALDOB (aldolase, fructose-bisphosphate B): involved in, IDA PMID:10625657; IDA PMID:9244396; IBA; IEA
- ALDOC (aldolase, fructose-bisphosphate C): involved in, IDA PMID:15537755; IDA PMID:9244396; IBA
- PFKL (phosphofructokinase, liver type): involved in, IDA PMID:22923583; IBA; IEA
- PFKM (phosphofructokinase, muscle): involved in, IBA
- PFKP (phosphofructokinase, platelet): involved in, IBA
